Organism: Mus musculus
Source: miEAA, GO Annotations indirect mature

microRNAs (1):
- mmu-miR-181a-5p

microRNA set: arginine catabolic process to proline via ornithine (GO:0010121)
